CAST
Homo sapiens, miEAA, NPInter mature

microRNAs (145):
hsa-miR-100-3p hsa-miR-101-3p hsa-miR-103a-2-5p hsa-miR-105-3p hsa-miR-10a-3p hsa-miR-10b-3p hsa-miR-1182 hsa-miR-1200 hsa-miR-1226-3p hsa-miR-124-3p hsa-miR-1248 hsa-miR-1252-5p hsa-miR-1258 hsa-miR-125a-3p hsa-miR-125b-2-3p hsa-miR-1262 hsa-miR-1264 hsa-miR-1265 hsa-miR-127-3p hsa-miR-128-3p hsa-miR-129-2-3p hsa-miR-1290 hsa-miR-1294 hsa-miR-1299 hsa-miR-130b-3p
hsa-miR-132-3p hsa-miR-140-3p hsa-miR-141-3p hsa-miR-142-3p hsa-miR-143-3p hsa-miR-150-3p hsa-miR-154-3p hsa-miR-15a-3p hsa-miR-15b-3p hsa-miR-16-1-3p hsa-miR-16-2-3p hsa-miR-181a-3p hsa-miR-181d-5p hsa-miR-186-3p hsa-miR-193a-3p hsa-miR-193b-3p hsa-miR-195-3p hsa-miR-197-3p hsa-miR-198 hsa-miR-19b-1-5p hsa-miR-200a-3p hsa-miR-200b-3p hsa-miR-200c-3p hsa-miR-2052 hsa-miR-20a-3p
hsa-miR-20b-3p hsa-miR-211-5p hsa-miR-2115-3p hsa-miR-2116-3p hsa-miR-22-3p hsa-miR-222-3p hsa-miR-29a-3p hsa-miR-3119 hsa-miR-3122 hsa-miR-3125 hsa-miR-3126-3p hsa-miR-3128 hsa-miR-3138 hsa-miR-3148 hsa-miR-3155a hsa-miR-3164 hsa-miR-3167 hsa-miR-3170 hsa-miR-3188 hsa-miR-3190-5p hsa-miR-320a-3p hsa-miR-320b hsa-miR-320c hsa-miR-320d hsa-miR-320e
hsa-miR-323b-3p hsa-miR-330-3p hsa-miR-335-3p hsa-miR-338-3p hsa-miR-340-3p hsa-miR-363-3p hsa-miR-374a-3p hsa-miR-410-3p hsa-miR-412-3p hsa-miR-424-3p hsa-miR-4259 hsa-miR-4261 hsa-miR-4264 hsa-miR-4272 hsa-miR-4275 hsa-miR-4282 hsa-miR-4287 hsa-miR-429 hsa-miR-4307 hsa-miR-4315 hsa-miR-4324 hsa-miR-4325 hsa-miR-455-3p hsa-miR-466 hsa-miR-484
hsa-miR-486-3p hsa-miR-489-3p hsa-miR-495-3p hsa-miR-497-3p hsa-miR-501-3p hsa-miR-506-3p hsa-miR-510-5p hsa-miR-512-3p hsa-miR-513a-3p hsa-miR-515-3p hsa-miR-516b-3p hsa-miR-518c-3p hsa-miR-519e-3p hsa-miR-520g-3p hsa-miR-520h hsa-miR-532-3p hsa-miR-545-3p hsa-miR-548c-3p hsa-miR-551b-3p hsa-miR-552-3p hsa-miR-561-3p hsa-miR-5688 hsa-miR-579-3p hsa-miR-582-3p hsa-miR-587
hsa-miR-589-3p hsa-miR-590-3p hsa-miR-593-3p hsa-miR-597-5p hsa-miR-607 hsa-miR-615-3p hsa-miR-629-3p hsa-miR-650 hsa-miR-651-5p hsa-miR-664a-3p hsa-miR-7-1-3p hsa-miR-7-2-3p hsa-miR-759 hsa-miR-760 hsa-miR-764 hsa-miR-770-5p hsa-miR-875-3p hsa-miR-889-3p hsa-miR-9-3p hsa-miR-921
